# cystic renal dysplasia

Organism: Homo sapiens
Source: Rat Genome Database disease ontology annotations
Evidence codes: IAGP association of genotype and phenotype

A cystic kidney disease characterized by nonsyndromic diffuse cystic dysplasia of the kidneys that has material basis in heterozygous mutation in the BICC1 gene on chromosome 10q21.1. The same mutation maybe found in unaffected parents suggesting incomplete penetrance of the disorder or that additional environmental factors are required for development of the disorder.

Genes annotated directly (13):
- BICC1 (BicC family RNA binding protein 1): IAGP from ClinVar; IAGP from ClinVar PMID:21922595; IAGP from ClinVar PMID:25741868; 1 more | susceptibility, IAGP from OMIM
- CC2D2A (coiled-coil and C2 domain containing 2A): IAGP from ClinVar PMID:16199547
- CDON (cell adhesion associated, oncogene regulated): IAGP from ClinVar
- CEP290 (centrosomal protein 290): IAGP from ClinVar PMID:25741868
- DHCR7 (7-dehydrocholesterol reductase): IAGP from ClinVar PMID:11241839
- DSTYK (dual serine/threonine and tyrosine protein kinase): IAGP from ClinVar PMID:27657687
- NF1 (neurofibromin 1): IAGP from ClinVar PMID:10712197
- PKD1 (polycystin 1, transient receptor potential channel interacting): IAGP from ClinVar PMID:25741868
- SOX5 (SRY-box transcription factor 5): IAGP from ClinVar
- TBCK (TBC1 domain containing kinase): IAGP from ClinVar PMID:16199547
- TSC2 (TSC complex subunit 2): IAGP from ClinVar PMID:25741868
- WNT4 (Wnt family member 4): IAGP from ClinVar
- WT1 (WT1 transcription factor): IAGP from ClinVar PMID:28492532

Identifier: DOID:0111682
Synonyms: BICC1-RELATED CONDITION; CYSRD; diffuse cystic renal dysplasia; susceptibility to cystic renal dysplasia
Parent terms: is a autosomal dominant disease; is a cystic kidney disease
